Organism: Rattus norvegicus
Source: Rat Genome Database disease ontology annotations
Evidence codes: ISO sequence orthology

Genes annotated directly (4):
- Crebbp (CREB binding lysine acetyltransferase): ISO from ClinVar PMID:25741868
- Hnrnpk (heterogeneous nuclear ribonucleoprotein K): ISO from OMIM; ISO from ClinVar PMID:18414213
- Setd5 (SET domain containing 5): ISO from ClinVar PMID:25741868
- Vhl (von Hippel-Lindau tumor suppressor): ISO from ClinVar PMID:10878807

Disease: Au-Kline Syndrome
AUKS is caused by heterozygous mutation in the HNRNPK gene on chromosome 9q21. (OMIM)
Identifier: DOID:9003837
Synonyms: Au-Kline-Okamoto syndrome; AUKS; Congenital Hydronephrosis, with Cleft Palate, Characteristic Facies, Hypotonia, and Mental Retardation; HNRNPK-RELATED CONDITION; KABUKI-LIKE SYNDROME; Okamoto Syndrome
Parent terms: is a intellectual disability; is a hydronephrosis; is a cleft palate; is a Facies; is a Muscle Hypotonia
